GO term: ventral trunk neural crest cell migration
Species: Homo sapiens
Database: Gene Ontology annotations
Description: The movement of trunk neural crest cells from the neural tube, travelling ventrally through the anterior half of each sclerotome. Trunk neural crest cells that remain in the sclerotome form the dorsal root ganglia containing the sensory neurons. Trunk neural crest cells that continue more ventrally form the sympathetic ganglia, the adrenal medulla, and the nerve clusters surrounding the aorta.
Identifier: GO:0036486
Synonyms: trunk NCC migration through anterior sclerotome; trunk NCC migration within somite; ventral trunk NCC migration
Parent terms: is a trunk neural crest cell migration
Aspect: biological process
Evidence codes: IEA electronic annotation

Genes annotated directly (3):
- NRP1 (neuropilin 1): involved in, IEA
- NRP2 (neuropilin 2): involved in, IEA
- SEMA3F (semaphorin 3F): involved in, IEA
